Organism: Schizosaccharomyces pombe
Source: PomBase single-locus phenotype annotations

Genes whose perturbation gives this phenotype (2):
- agp3 (amino acid transporter): agp3delta (deletion, cell growth assay) PMID:22992726
- tor1 (TORC2 serine/threonine protein kinase Tor1): tor1delta (deletion, Substance quantification) PMID:15466417

Phenotype: normal leucine import
A cellular process phenotype observed in the vegetative growth phase of the life cycle in which L-leucine import into the cell is normal (i.e. indistinguishable from wild type).
Identifier: FYPO:0002259
Synonyms: normal L-leucine import across plasma membrane; normal leucine import during vegetative growth; normal leucine import into cell; normal leucine uptake
Parent terms: is a normal transport
